abnormal heart development
Mus musculus, Mouse Genome Informatics, Mammalian Phenotype annotations of single-gene genotypes

aberrant formation or incomplete differentiation of the heart

Identifier: MP:0000267
Synonyms: abnormal cardiac development; cardiac development abnormalities
Parent terms: is a abnormal heart morphology; is a abnormal cardiovascular development
Child terms with annotated genes: abnormal heart looping (140); abnormal heart tube morphology (68); abnormal sinus venosus morphology (7); abnormal fetal atrioventricular canal morphology (82); abnormal fetal cardiomyocyte morphology (37); abnormal cardiac jelly morphology (4); abnormal mesocardium morphology (2); delayed heart development (32); abnormal endocardial heart tube morphology (2); abnormal heart valve development (8); abnormal pericardium development (7)

Genes whose perturbation gives this phenotype (184):
- Baiap2: Baiap2<Gt(XG757)Byg>/Baiap2<Gt(XG757)Byg> PMID:28067313
- Fgfr2: Fgfr2<tm3Dsn>/Fgfr2<tm3Dsn> PMID:16687131
- Ptprj: Ptprj<tm1Taka>/Ptprj<tm1Taka> PMID:12588999
- Furin (furin, paired basic amino acid cleaving enzyme): Furin<tm1Ajmr>/Furin<tm1Ajmr> PMID:9811571
- Mdm4: Mdm4<tm1Zmy>/Mdm4<tm1Zmy> PMID:21730163
- Gata5 (GATA binding protein 5): Gata5<tm1.2Nemr>/Gata5<tm1.2Nemr> PMID:21633169
- Ntf3: Ntf3<tm1Par>/Ntf3<tm1Par> PMID:8841198
- Ssr1: Ssr1<Gt(ble-lacZl)16Brr>/Ssr1<Gt(ble-lacZl)16Brr> PMID:17015483
- Il6st: Il6st<tm1Wme>/Il6st<tm1Wme> PMID:9815272
- Disp1 (dispatched RND transporter family member 1): Disp1<icb>/Disp1<icb> PMID:15576405; Disp1<tm1Ptch>/Disp1<tm1Ptch> PMID:12421714
- Mef2c: Mef2c<tm1Eno>/Mef2c<tm1Eno> PMID:9162005
- Pitx2: Pitx2<tm1Kki>/Pitx2<tm1Kki> PMID:10572050
- l11Jus27: l11Jus27/l11Jus27 PMID:12955145
- Cop1: Cop1<Gt(XR0177)Wtsi>/Cop1<Gt(XR0177)Wtsi> PMID:21403399; Cop1<Gt(XR0653)Wtsi>/Cop1<Gt(XR0653)Wtsi> PMID:21403399
- Cybb: Cybb<tm1Din>/? PMID:32655758
- Pofut1: Pofut1<tm1Pst>/Pofut1<tm1Pst> PMID:12697902; Pofut1<tm2Pst>/Pofut1<tm1Pst> PMID:16227600; Pofut1<tm1.1Ysa>/Pofut1<tm1.1Ysa> PMID:18547789
- Capns1: Capns1<tm1Pag>/Capns1<tm1Pag> PMID:10825211
- Ncor2: Ncor2<tm1Rsd>/Ncor2<tm1Rsd> PMID:17928865
- Tek: Tek<tm1Ber>/Tek<tm1Ber> PMID:15899871; Tek<tm1Dmt>/Tek<tm1Dmt> PMID:15899871; Tek<tm1Sato>/Tek<tm1Sato> PMID:9683559
- Mlst8: Mlst8<tm1Lex>/Mlst8<tm1Lex> PMID:17141160
- Krit1: Krit1<tm1Dmar>/Krit1<tm1Dmar> PMID:14993192
- Flrt3: Flrt3<tm1Rob>/Flrt3<tm1Rob> PMID:18448090
- Mycn: Mycn<tm1Fwa>/Mycn<tm1Fwa> PMID:1459450
- Aldh1a2: Aldh1a2<tm1Ipc>/Aldh1a2<tm1Ipc> PMID:10192400; Aldh1a2<tm1Gdu>/Aldh1a2<tm1Gdu> PMID:11959834
- Itpa: Itpa<tm1Skmi>/Itpa<tm1Skmi> PMID:19498443
- Qki: Qki<qk-k2>/Qki<qk-k2> PMID:11892011; Qki<qk-l1>/Qki<qk-l1> PMID:16470614; Qki<qk-kt1>/Qki<qk-kt1> PMID:10328999
- Akap13: Akap13<tm1Segj>/Akap13<tm1Segj> PMID:20139090
- l4Jus25: l4Jus25/l4Jus25 PMID:19267930
- Epha3: Epha3<tm1Abn>/Epha3<tm1Abn> PMID:17046737
- Fhod3: Fhod3<tm1Hsum>/Fhod3<tm1Hsum> PMID:23213483
- Vangl2: Vangl2<Lp>/Vangl2<Lp> PMID:15637299
- Rxra: Rxra<tm1Rev>/Rxra<+> PMID:8823298
- Ankrd17: Ankrd17<tm1.1Yty>/Ankrd17<tm1.1Yty> PMID:19619540
- Fn1: Fn1<tm1Hyn>/Fn1<tm1Hyn> PMID:8306876
- Vcl: Vcl<tm1Eda>/Vcl<tm1Eda> PMID:9486805
- Rdh10: Rdh10<tm1.1Ics>/Rdh10<tm1.1Ics> PMID:21930923; Rdh10<tm2Ics>/Rdh10<tm2Ics> PMID:21930923
- Gata4: Gata4<tm1Jml>/Gata4<tm1Jml> PMID:9136932; Gata4<tm1Eno>/Gata4<tm1Eno> PMID:9136933; Gata4<tm1Sho>/Gata4<tm1Sho> PMID:11297508; 1 more
- Gng5: Gng5<tm1.1Rbs>/Gng5<tm1.1Rbs> PMID:24599258
- Erg: Erg<tm2Poet>/Erg<tm2Poet> PMID:22932696
- Brca1: Brca1<tm1Rfo>/Brca1<tm1Rfo> PMID:11420664
- Nkx2-5: Nkx2-5<tm1Siz>/Nkx2-5<tm1Siz> PMID:10021345; Nkx2-5<tm2Siz>/Nkx2-5<tm2Siz> PMID:15085192; Nkx2-5<tm2Siz>/Nkx2-5<+> PMID:15085192; 3 more
- Tmed2: Tmed2<99J>/Tmed2<99J> PMID:20178780
- Sall4: Sall4<Gt(XE027)Byg>/Sall4<+> PMID:16380715
- Pard3: Pard3<tm1.1Shoh>/Pard3<tm1.1Shoh> PMID:16510507
- Pxn: Pxn<tm1Smth>/Pxn<tm1Smth> PMID:11784865
- Spen: Spen<tm1Hon>/Spen<tm1Hon> PMID:12594956
- Rheb: Rheb<tm1.1Yelg>/Rheb<tm1.1Yelg> PMID:21321084
- Smg1: Smg1<Gt(RRT449)Byg>/Smg1<Gt(RRT449)Byg> PMID:20566848
- Mre11a: Mre11a<tm1Dof>/Mre11a<tm1Dof> PMID:18854157
- Bmp2 (bone morphogenetic protein 2): Bmp2<tm1Brd>/Bmp2<tm1Brd> PMID:8898212; Bmp2<tm1.1Jfm>/Bmp2<tm1.1Jfm> PMID:15986484; Bmp2<tm1.2Mis>/Bmp2<tm1.2Mis> PMID:23843612
- Smad5: Smad5<tm1.1Huy>/Smad5<tm1.1Huy> PMID:14502571
- Cfc1: Cfc1<tm1Cbm>/Cfc1<tm1Cbm> PMID:10574770
- Tbx1: Tbx1<tm2Bld>/Tbx1<tm2Bld> PMID:15175244; Tbx1<tm1Bld>/Tbx1<tm2Bld> PMID:15175244
- Csk: Csk<tm1Sia>/Csk<tm1Sia> PMID:8513497
- Ep300: Ep300<tm1Reck>/Ep300<+> PMID:14517255
- Vcan: Vcan<Tg(Hoxa1)1Chm>/Vcan<Tg(Hoxa1)1Chm> PMID:9188753
- Pkd2: Pkd2<tm1Dwo>/Pkd2<tm1Dwo> PMID:12062060
- Lemd2: Lemd2<Gt(DD0639)Wtsi>/Lemd2<Gt(DD0639)Wtsi> PMID:25790465
- Fgf8: Fgf8<tm1.1Mrt>/Fgf8<tm1.2Mrt> PMID:9462741
- Greb1l: Greb1l<em1Cjea>/Greb1l<em1Cjea> PMID:29100091
- Strap: Strap<Gt(ROSA)71Sor>/Strap<Gt(ROSA)71Sor> PMID:14981515
- Mesp1: Mesp1<tm3Ysa>/Mesp1<tm3Ysa> PMID:10393122
- Usp8: Usp8<tm1.2Kpk>/Usp8<tm1.2Kpk> PMID:17452457
- Isl1 (ISL1 transcription factor, LIM/homeodomain): Isl1<tm1Tmj>/Isl1<tm1Tmj> PMID:14667410
- Zfp36l1: Zfp36l1<tm1Pjb>/Zfp36l1<tm1Pjb> PMID:15226444
- Sirt1: Sirt1<tm1Fwa>/Sirt1<tm1Fwa> PMID:12960381
- Rexo2: Rexo2<tm1.2Arte>/Rexo2<tm1.2Arte> PMID:31588022
- Thbd: Thbd<tm1Rdr>/Thbd<tm1Rdr> PMID:7846065
- Acvr2b: Acvr2b<tm1Enl>/Acvr2b<tm1Enl> PMID:9242489
- Ptpn12: Ptpn12<tm1Mtr>/Ptpn12<tm1Mtr> PMID:17070019
- Crebbp: Crebbp<tm1Reck>/Crebbp<+> PMID:14517255
- Kcnh2: Kcnh2<tm1.1Hjd>/Kcnh2<tm1.1Hjd> PMID:18948620
- Samd1: Samd1<tm1Pfi>/Samd1<tm1Pfi> PMID:36810619
- Senp2 (SUMO/sentrin specific peptidase 2): Senp2<Gt(AN0727)Wtsi>/Senp2<Gt(AN0727)Wtsi> PMID:20417598
- Hand1: Hand1<tm1Eno>/Hand1<tm1Eno> PMID:9500550; Hand1<tm2.1Jcc>/Hand1<tm2.1Jcc> PMID:23911935
- Pdpn: Pdpn<tm1Acgg>/Pdpn<tm1Acgg> PMID:18265012
- Xbp1: Xbp1<tm1Nogu>/Xbp1<tm1Nogu> PMID:10425189
- T2: T2<Tg(H2K)1Art>/T2<Tg(H2K)1Art> PMID:7589801
- Mapk7: Mapk7<tm1Kda>/Mapk7<tm1Kda> PMID:12093914
- Ptch1: Ptch1<tm1Mps>/Ptch1<tm1Mps> PMID:9262482
- Epo (erythropoietin): Epo<tm1Jae>/Epo<tm1Jae> PMID:10409505
- Epor: Epor<tm1Jae>/Epor<tm1Jae> PMID:10409505
- Rapgef2: Rapgef2<tm1.2Hous>/Rapgef2<tm1.2Hous> PMID:20595512
- Jup: Jup<tm1Kem>/Jup<tm1Kem> PMID:8954745; Jup<tm1Ruiz>/Jup<tm1Ruiz> PMID:22036570
- Tal1: Tal1<tm2Wehi>/Tal1<tm2Wehi> PMID:10572089
- Nodal: Nodal<tm4Rob>/Nodal<tm4Rob> PMID:12842913; Nodal<tm1.2Rob>/Nodal<tm3Rob> PMID:12231623
- Hif1a: Hif1a<tm1Pec>/Hif1a<tm1Pec> PMID:14659802
- Flt1: Flt1<tm1Jrt>/Flt1<tm1Jrt> PMID:7596436
- Gja1: Gja1<Gt(ROSANBetageo)15C3Masn>/Gja1<Gt(ROSANBetageo)15C3Masn> PMID:17644066
- Dnm1l: Dnm1l<tm1.2Miha>/Dnm1l<tm1.2Miha> PMID:19578372
- Tmem94: Tmem94<em1Mcvm>/Tmem94<em1Mcvm> PMID:30526868
- Galnt1: Galnt1<tm1.1Jxm>/Galnt1<tm1.1Jxm> PMID:25615642
- Kdm6a: Kdm6a<tm1.2Kaig>/Kdm6a<tm1.2Kaig> PMID:22949634; Kdm6a<tm1.2Afst>/Y PMID:23365460; Kdm6a<tm1.2Afst>/Kdm6a<tm1.2Afst> PMID:23365460; 1 more
- Adgrg6: Adgrg6<em2Jlp>/Adgrg6<em2Jlp> PMID:34767447
- Zic3: Zic3<tm1Bca>/Zic3<tm1Bca> PMID:11959836; Zic3<tm1Bca>/Y PMID:11959836; Zic3<tm1Bca>/Zic3<+> PMID:11959836
- Pparg: Pparg<tm1Tka>/Pparg<tm1Tka> PMID:10549291
- Bmp10: Bmp10<tm1.1(Gdf2)Minh>/Bmp10<tm1.1(Gdf2)Minh> PMID:23812757
- Th: Th<tm1Srt>/Th<tm1Srt> PMID:10212311
- Tgfb1: Tgfb1<tm1N>/Tgfb1<tm1N> PMID:7600998
- Dvl2 (dishevelled segment polarity protein 2): Dvl2<tm1.2Wds>/Dvl2<tm1.2Wds> PMID:32511952
- Hey2: Hey2<tm1Uts>/Hey2<tm1Uts> PMID:12372254
- Cited2: Cited2<tm1Bha>/Cited2<tm1Bha> PMID:15475956
- Shroom3: Shroom3<Gt(ROSA53)Sor>/Shroom3<Gt(ROSA53)Sor> PMID:32511952
- Foxh1: Foxh1<tm1Jlw>/Foxh1<tm1Jlw> PMID:15363409
- Tbx20 (T-box 20): Tbx20<tm1Akis>/Tbx20<tm1Akis> PMID:15901664
- Tfam: Tfam<tm1.1Lrsn>/Tfam<tm1.1Lrsn> PMID:9500544
- Tbx3: Tbx3<tm1.1Moon>/Tbx3<tm1.1Moon> PMID:22203979
- Ttn: Ttn<shru>/Ttn<shru> PMID:15136139; Ttn<tm1Brge>/Ttn<tm1Brge> PMID:19406126
- Wt1: Wt1<tm1Mlh>/Wt1<tm1Mlh> PMID:18040647
- Ednra: Ednra<tm2.1Hku>/Ednra<tm5Hku> PMID:20929948
- Lmna: Lmna<tm2.1Gbon>/Lmna<tm2.1Gbon> PMID:22090424; Lmna<Gt(S7-1F1)Sor>/Lmna<Gt(S7-1F1)Sor> PMID:21818413
- Eng (endoglin): Eng<tm1Hma>/Eng<tm1Hma> PMID:10625534; Eng<tm1Mle>/Eng<tm1Mle> PMID:10562296
- Ncstn: Ncstn<tm1Pcw>/Ncstn<tm1Pcw> PMID:12716934
- Sinhcaf (SIN3-HDAC complex associated factor): Sinhcaf<tm1.2Hmd>/Sinhcaf<tm1.2Hmd> PMID:30070635
- Shox2: Shox2<tm1Acgg>/Shox2<tm1Acgg> PMID:17372176
- Erbb3: Erbb3<tm1Gne>/Erbb3<tm1Gne> PMID:9362461
- Cep20 (centrosomal protein 20): Cep20<tm1.1(KOMP)Vlcg>/Cep20<tm1.1(KOMP)Vlcg> PMID:33686659
- Wdfy3: Wdfy3<Tn(pb-Act-RFP)1.1Zhu>/Wdfy3<Tn(pb-Act-RFP)1.1Zhu> PMID:30428088
- Vgll4: Vgll4<tm1b(EUCOMM)Hmgu>/Vgll4<tm1b(EUCOMM)Hmgu> PMID:30789911
- Ccn1: Ccn1<tm1Lfl>/Ccn1<tm1Lfl> PMID:17023674
- Fbxw7: Fbxw7<tm1Sje>/Fbxw7<tm1Sje> PMID:14766969
- Notch1: Notch1<tm2Pst>/Notch1<tm2.1Pst> PMID:18227520
- Nckap1: Nckap1<Gt(XE068)Byg>/Nckap1<Gt(XE068)Byg> PMID:16831833; Nckap1<Gt(XE133)Byg>/Nckap1<Gt(XE133)Byg> PMID:16831833
- Tnnt2: Tnnt2<tm1Feah>/Tnnt2<tm1Feah> PMID:18612386
- Fbxw7as1: Fbxw7as1<tm1Opaz>/Fbxw7as1<tm1Opaz> PMID:16293765
- Map2k5: Map2k5<tm1Ctr>/Map2k5<tm1Ctr> PMID:15601854
- Cyp26a1: Cyp26a1<tm1.1Ptk>/Cyp26a1<tm1.1Ptk> PMID:11157778
- Parva (parvin, alpha): Parva<tm1Ref>/Parva<tm1Ref> PMID:19798050
- Epb41l5: Epb41l5<lulu>/Epb41l5<lulu> PMID:17507402
- Casz1: Casz1<Gt(CJ0565)Wtsi>/Casz1<Gt(CJ0565)Wtsi> PMID:25190801
- Hand2: Hand2<tm1Majh>/Hand2<tm1Majh> PMID:18501887
- Smad2: Smad2<m1Mag>/Smad2<m1Mag> PMID:12432092
- Elp1: Elp1<tm1Id>/Elp1<tm1Id> PMID:22046433; Elp1<tm1.1Id>/Elp1<tm1.1Id> PMID:22046433
- Myl2: Myl2<tm1(Hand1)Tana>/Myl2<+> PMID:15143159
- Smarcd3: Smarcd3<tm1.2Bbr>/Smarcd3<tm1.2Bbr> PMID:29183906
- Arid3b: Arid3b<tm1Take>/Arid3b<tm1Take> PMID:16530748
- Cbs: Cbs<tm1Unc>/Cbs<tm1Unc> PMID:7878023
- Dlc1: Dlc1<tm1Lec>/Dlc1<tm1Lec> PMID:15710412
- Kdm1a: Kdm1a<tm1.1Tche>/Kdm1a<tm1.1Tche> PMID:23637775
- Ptk2: Ptk2<tm1Imeg>/Ptk2<tm1Imeg> PMID:7478517; Ptk2<tm1Heen>/Ptk2<tm1Heen> PMID:19776009
- 1700021F13Rik: 1700021F13Rik<em1Smoc>/1700021F13Rik<em1Smoc> PMID:36318802
- Cripto: Cripto<tm1Mms>/Cripto<tm1Mms> PMID:9790191; Cripto<tm1Eda>/Cripto<tm1Eda> PMID:9876177
- Rps6ka6: Rps6ka6<Gt(RRS057)Byg>/Y
- Poglut1: Poglut1<Gt(IST10323G11)Tigm>/Poglut1<Gt(IST10323G11)Tigm> PMID:21490058
- Zfpm2: Zfpm2<tm1Jml>/Zfpm2<tm1Jml> PMID:10888889
- Aplnr: Aplnr<tm1.1Tq>/Aplnr<tm1.1Tq> PMID:19767528
- Ncoa6: Ncoa6<tm1Hhs>/Ncoa6<tm1Hhs> PMID:15143190
- Gjc1: Gjc1<tm1.1Kni>/Gjc1<tm1.1Kni> PMID:10903175; Gjc1<tm1Kni>/Gjc1<tm1Kni> PMID:10903175
- Heg1: Heg1<tm1Mlkn>/Heg1<tm1Mlkn> PMID:19151727
- Htr2b: Htr2b<tm1Lum>/Htr2b<tm1Lum> PMID:10944220
- Grb2: Grb2<tm1Paw>/Grb2<tm2Paw> PMID:11369229
- Slc8a1: Slc8a1<tm1Hssh>/Slc8a1<tm1Hssh> PMID:11211878
- Sox11: Sox11<tm1.2Vlf>/Sox11<tm1.2Vlf> PMID:20596238
- Rpl38: Rpl38<Ts>/Rpl38<+>
- Dnah5: Dnah5<hlb612>/Dnah5<hlb612> PMID:18037990
- Ptpn11: Ptpn11<tm1Paw>/Ptpn11<tm1Paw> PMID:9171349; Ptpn11<tm1Bgn>/Ptpn11<tm1Bgn> PMID:15273746; Ptpn11<tm1Bgn>/Ptpn11<+> PMID:15273746
- Wdpcp: Wdpcp<cys40>/Wdpcp<cys40> PMID:24302887
- Ccm2: Ccm2<tm1Sbn>/Ccm2<tm1Sbn> PMID:21596842
- Foxo1: Foxo1<tm1.1Dac>/Foxo1<tm1.1Dac> PMID:22055502
- b2b635Clo: b2b635Clo/b2b635Clo PMID:28530678
- Fgfr1: Fgfr1<tm1.1Upir>/Fgfr1<tm1.1Upir> PMID:12194867
- Nprl3: Nprl3<tm1.1Drhi>/Nprl3<tm1.1Drhi> PMID:22538705
- Map3k3: Map3k3<tm1Bisu>/Map3k3<tm1Bisu> PMID:10700190
- Sptbn1: Sptbn1<tm1a(EUCOMM)Wtsi>/Sptbn1<tm1a(EUCOMM)Wtsi> PMID:24064296
- Adgrl2: Adgrl2<tm1b(EUCOMM)Hmgu>/Adgrl2<tm1b(EUCOMM)Hmgu> PMID:31206334
- Dusp6 (dual specificity phosphatase 6): Dusp6<tm1Jmol>/Dusp6<tm1Jmol> PMID:18753132
- Fgf9: Fgf9<tm1Dor>/Fgf9<tm1Dor> PMID:15621532
- Paxip1: Paxip1<tm1Gdr>/Paxip1<tm1Gdr> PMID:12588986
- Smad7: Smad7<tm1.1Shou>/Smad7<tm1.1Shou> PMID:18952608
- Hacd2: Hacd2<tm1b(EUCOMM)Hmgu>/Hacd2<tm1b(EUCOMM)Hmgu> PMID:36693621
- Lbx1: Lbx1<tm1Thbr>/Lbx1<tm1Thbr> PMID:12522123
- Jarid2: Jarid2<jumonji>/Jarid2<jumonji> PMID:10446263
- Il6: Il6<tm1Kopf>/Il6<tm1Kopf> PMID:19234091
- Foxp1: Foxp1<tm1Eem>/Foxp1<tm1Eem> PMID:15342473
- Bcar1 (breast cancer anti-estrogen resistance 1): Bcar1<tm1Hhi>/Bcar1<tm1Hhi> PMID:9697697
- Etv2: Etv2<Gt(141.1H7)Cmhd>/Etv2<Gt(141.1H7)Cmhd> PMID:19129488
- Nf1: Nf1<tm1Fcr>/Nf1<tm1Fcr> PMID:7926784
- Med12: Med12<tm1Hsch>/Y PMID:20630950
- Hira: Hira<tm1Pjs>/Hira<tm1Pjs> PMID:11884616
- Ovol2: Ovol2<tm1Xdai>/Ovol2<tm1Xdai> PMID:16423343; Ovol2<tm1Sito>/Ovol2<tm1Sito> PMID:17573777
- Tbx5: Tbx5<tm1.1Jse>/Tbx5<tm1.1Jse> PMID:11572777; Tbx5<tm1Jse>/Tbx5<tm1Jse> PMID:16870172
- Tdg: Tdg<tm1.1Abc>/Tdg<tm1.1Abc> PMID:21722948
- Tmod1: Tmod1<tm1Vmf>/Tmod1<tm1Vmf> PMID:14657235
- Aph1a: Aph1a<tm1Pcw>/Aph1a<tm1Pcw> PMID:15634781

Further genes annotated to more specific terms (197):
Snai2, Ift88, Tbx6, gpg5, Shc1, Foxp4, Hexim1, Csde1, Gas2l3, Alg13, Crb2, 2700049A03Rik, T, Ltap1, Dll1, lra3b, Megf8, Prkci, Ccdc160, Axin2, Kif3b, Invs, Ddx11, Nr6a1, Rbpms,
Uqcc3, Gata3, Foxa2, Sumo2, Osr1, Ift52, Slc20a2, Hbegf, Prickle1, Hyls1, Glmn, Itga4, Dync2h1, Vrtn, Tbx2, Ift122, Gtf2ird1, gpg1, Pkn2, Ptprb, Dync2i2, Ift27, Pcsk6, Lmod2, Tsc1,
Foxj1, Bcor, Mbd4, Creld1, Mb, Ndufb5, Nfatc1, Ryr1, Myl7, Pcgf1, Tgfb2, Rfx3, Cep120, Erbb2, Hspg2, Sufu, Cert1, Pibf1, Npat, Kmt2b, Ece1, C2cd3, Usp9x, Kif3a, Hgs,
Rbm24, Angpt1, Apela, Pdpk1, Cirsr, Ift25, Dync2li1, Isyna1, Pigq, Plce1, Bicc1, 4933427D14Rik, Dand5, Intu, Chd7, Wasf2, Gja5, Tpm1, Adam10, Styxl2, Tgds, Rere, Prkar1a, F2r, Acvrl1,
Zdhhc16, Ephb4, Phc1, Tmem70, l11Jus16, Ift38, Ift172, Pip5k1c, Wdr35, Egln1, Kdm2a, Tedc1, Cdh5, Ttbk2, Mapk14, Flrt2, Polb, Chd4, Ctbp2, Hspb7, Zfp568, Mib1, Ift46, Actn4, Myh10,
Ackr3, Pten, Erbb4, Ift57, Sox7, Ccn3, Adam19, Tll1, Mecom, Speg, Aktip, Pdgfra, Pkd1, Rad9a, Tctn3, Mgat1, gpg2, Efnb2, Dll4, Fam120b, Rpgrip1l, Apc, Hsp90b1, B9d2, Klf3,
Cdh2, Sox4, Wnt4, Ppp2r5c, Sh3pxd2a, Daam1, Slc30a9, Actc1, Igf2r, Rbl2, Lipt2, Sass6, Smg9, Nrg1, Col4a2, Smo, Ryr2, Hhex, Vegfa, nt, Cflar, Morc2a, Chmp5, Ift43, Gtf2i,
Mks1, Myo18b, Carm1, Csnk2a1, Cep164, Axin1, Cxadr, Dnaaf2, Pepd, Ift140, Grk2, Foxm1, Mecr, Bmp4, Nr2f2, Flnc, Tefm, Has2, Chtop, Rttn, Mixl1, Fuz
